ST8SIA3
Homo sapiens, miEAA, miRTarBase mature

microRNAs (30):
hsa-miR-507, hsa-miR-2276-5p, hsa-miR-4709-3p, hsa-miR-6739-3p, hsa-miR-520h, hsa-miR-4273, hsa-miR-4469, hsa-miR-450b-5p, hsa-miR-520g-3p, hsa-miR-4257, hsa-miR-4524a-3p, hsa-miR-129-5p, hsa-miR-3176, hsa-miR-5584-5p, hsa-miR-3680-3p, hsa-miR-3922-3p, hsa-miR-6847-5p, hsa-miR-7156-5p, hsa-miR-6873-5p, hsa-miR-557, hsa-miR-3147, hsa-miR-6864-3p, hsa-miR-4425, hsa-miR-6892-3p, hsa-miR-642a-5p,
hsa-miR-4778-3p, hsa-miR-4677-5p, hsa-miR-5701, hsa-miR-3672, hsa-miR-4487
